microRNA: hsa-miR-19b-1-5p
Species: Homo sapiens
Database: DIANA-TarBase v9

Targets supported by CLASH, qCLASH (1):
- DNAH8 (dynein axonemal heavy chain 8)

Targets supported by HITS-CLIP (239):
SAE1, UBA6, PTBP2, TDG, ZBTB11, RUBCN, NELL2, PCDHA13, KCNQ5, ARID4B, VBP1, ARRDC3, NBR1, CNOT6, C7orf25, ENSG00000256500, ULK2, RAB1B, SETBP1, PCDHA10, ZNF292, MSL1, POU6F2, NIPBL, PCDHA2,
PCDHA9, MAP1B, SGMS2, PNRC2, MPHOSPH8, PSMA1, PCDHAC1, GLUL, ZFHX4, GTF2E1, HNRNPA1L3, SLC6A15, PCDHA11, SARS1, MYLK, TRIOBP, CEP350, NDRG4, KIAA1549, MYH10, SKI, PCDHAC2, ENSG00000250349, TIA1, RARS1,
WASF1, UBA5, HECTD4, KLC2, PPP2R3A, SPG11, TUBB2A, DRAXIN, NRXN1, FKBP3, PTPRZ1, ANKIB1, ACTG1, ADGRL3, XRCC5, UNC13B, CEP170, CWF19L1, EIF4EBP2, CDK16, CAP1, SOX11, NR1D2, PTPRD, RWDD1,
LTAP1, CECR2, LASP1, DPYSL3, TET2, FNBP1L, MCM3AP, HSF2, XYLT1, ATP1A1, DDI2, DOP1B, CELSR3, ANKRD12, PNLIPRP1, PCDHA5, ATAD2, YWHAB, CHID1, TUT4, CKAP5, SCD, H4C2, PLRG1, COPA,
ANKLE2, PEAK1, PSAP, ANKH, TP53BP1, BAG5, GRIN2B, SPIN1, ANK1, TMEM50A, AKAP6, TBR1, PTBP3, PPP3CB, MYCBP2, MAT2A, PCDHA12, COL11A1, LRRC8D, ANKRD46, EARS2, HIPK2, PCDHA8, PURG, RPL28,
PCDHA4, SH3GLB1, MPRIP, RIMKLA, CBR3, NFX1, P3H4, VPS13C, WDR17, TSPAN7, C2CD5, AUP1, FZD3, VPS9D1, PCDH17, SYT14, PHF20, REV3L, FAXC, CADM2, PCDHA3, MGAT4A, VAPA, PNLIP, ASAP1,
ARL5B, CRNKL1, ENSG00000256646, H2AC13, SPRY2, FAT3, CITED2, FBXL17, BCL11B, VTA1, PCDH11Y, NOL6, KBTBD6, KAT6B, FAM135A, SOS1, CAMTA1, SMOC1, RAB11FIP2, ORC5, NOVA1, DAAM1, WASL, TPI1, SPTAN1,
ANKMY2, ZNF486, MYC, KMT5B, POU3F2, NOL4L, PABPC1, CLASP1, MBTD1, DIP2C, PCDHA6, DOCK7, AUTS2, MYO9A, DDX60L, RUNX1T1, PCDHA7, MACF1, ZBTB4, HTT, KCTD15, TOGARAM1, MARCHF5, PLOD2, ACVR2A,
UQCRC1, USP38, ZNF875, MICALL1, KALRN, BRD10, MNAT1, STRN4, NEO1, MKNK1, PAK3, ECPAS, FLRT2, PDK3, YTHDF2, ANO8, LRIG2, HAPSTR1, REEP1, PCDHA1, ATP2B2, ENSG00000256206, ANKRD44, MXI1, LIMCH1,
ZNF462, ARFGEF1, KTN1, FABP7, RNMT, SRCIN1, DNAJB9, DYNC1H1, PPIF, PTPRF, AKAP9, ZNF207, MLLT10, STAMBP

Targets supported by HITS-CLIP, PAR-CLIP (57):
- AGO4 (argonaute RISC component 4)
- APPBP2 (amyloid beta precursor protein binding protein 2)
- ARID2 (AT-rich interaction domain 2)
- ARID3A (AT-rich interaction domain 3A)
- ARPC5 (actin related protein 2/3 complex subunit 5)
- ATP5F1B (ATP synthase F1 subunit beta)
- BZW1 (basic leucine zipper and W2 domains 1)
- CALM1 (calmodulin 1)
- CALM2 (calmodulin 2)
- CHD7 (chromodomain helicase DNA binding protein 7)
- CLTC (clathrin heavy chain)
- CMIP (c-Maf inducing protein)
- DICER1 (dicer 1, ribonuclease III)
- DLG5 (discs large MAGUK scaffold protein 5)
- DST (dystonin)
- EEA1 (early endosome antigen 1)
- EIF3A (eukaryotic translation initiation factor 3 subunit A)
- GLCCI1 (glucocorticoid induced 1)
- GOLGA4 (golgin A4)
- GOLGB1 (golgin B1)
- GRB2 (growth factor receptor bound protein 2)
- HIVEP1 (HIVEP zinc finger 1)
- HNRNPH1 (heterogeneous nuclear ribonucleoprotein H1)
- KDM5B (lysine demethylase 5B)
- KIF3A (kinesin family member 3A)
- LRP6 (LDL receptor related protein 6)
- MGA (MAX dimerization protein MGA)
- MT-CO1 (mitochondrially encoded cytochrome c oxidase I)
- NAP1L1 (nucleosome assembly protein 1 like 1)
- NCOR2 (nuclear receptor corepressor 2)
- NFE2L2 (NFE2 like bZIP transcription factor 2)
- OSBPL8 (oxysterol binding protein like 8)
- PAFAH1B1 (platelet activating factor acetylhydrolase 1b regulatory subunit 1)
- PANK3 (pantothenate kinase 3)
- PCBP1 (poly(rC) binding protein 1)
- PCDH7 (protocadherin 7)
- PCLO (piccolo presynaptic cytomatrix protein)
- PIM1 (Pim-1 proto-oncogene, serine/threonine kinase)
- POU2F1 (POU class 2 homeobox 1)
- PUM2 (pumilio RNA binding family member 2)
- RANBP6 (RAN binding protein 6)
- RBM39 (RNA binding motif protein 39)
- RPS16 (ribosomal protein S16)
- RSPRY1 (ring finger and SPRY domain containing 1)
- SCYL1 (SCY1 like pseudokinase 1)
- SLC44A1 (solute carrier family 44 member 1)
- SMC1A (structural maintenance of chromosomes 1A)
- SSB (small RNA binding exonuclease protection factor La)
- TET3 (tet methylcytosine dioxygenase 3)
- TNKS2 (tankyrase 2)
- TOPBP1 (DNA topoisomerase II binding protein 1)
- TRPS1 (transcriptional repressor GATA binding 1)
- UBE4A (ubiquitination factor E4A)
- UBR3 (ubiquitin protein ligase E3 component n-recognin 3)
- UGCG (UDP-glucose ceramide glucosyltransferase)
- VLDLR (very low density lipoprotein receptor)
- ZFYVE1 (zinc finger FYVE-type containing 1)

Targets supported by PAR-CLIP (1235):
AAGAB, AAK1, AAR2, ABCC10, ABCE1, ABHD10, ABHD13, ABHD17B, ABHD18, ABHD6, ABL1, ABRAXAS1, ACAA2, ACBD3, ACBD5, ACOT7, ACSL1, ACTB, ACTMAP, ACVR2B, ADAM11, ADCY9, ADGRL2, ADIPOR1, ADIPOR2,
ADNP, AFF1, AGAP1, AGO1, AGO2, AGPAT3, AHCYL1, AHI1, AICDA, AIMP1, AIRIM, AK4, AK9, AKAP11, AKAP8L, ALAS1, ALDH1A2, AMER1, ANAPC5, ANKRD40, ANKRD52, ANP32B, ANXA3, ANXA5, AP1AR,
AP2B1, APAF1, APBB2, APC, APOOL, APP, APPL1, ARF1, ARF5, ARHGAP1, ARHGAP17, ARHGAP19, ARHGAP32, ARHGAP35, ARHGDIA, ARID5B, ARIH1, ARK2N, ARL3, ARL4A, ARL6IP6, ARL8A, ARMC8, ARNT, ARPP19,
ARV1, ASCC1, ASCC3, ASF1A, ASXL2, ATAD5, ATF6, ATF7, ATF7IP, ATOSA, ATP2A2, ATP6V0D1, ATP6V1A, ATRX, ATXN1L, ATXN7-1, ATXN7L1, AUH, AVL9, AZI2, B4GALT3, BACH1, BAG1, BAG3, BAP1,
BAZ1B, BAZ2A, BBX, BCL2, BCL2A1, BCL6, BCL7A, BCLAF1, BCOR, BECN1, BET1, BICC1, BIRC6, BLTP1, BNC2, BNIP2, BRCA1, BRIX1, BROX, BRWD1, BTAF1, BTBD3, BTF3L4, BTG1, BTG2,
BTLA, C11orf58, C5orf22, C5orf24, C6orf120, CAB39, CABLES1, CALCRL, CALD1, CAMLG, CAMSAP2, CAPN2, CAPRIN1, CAPRIN2, CAPZA2, CARS1, CASP2, CASP8, CBX1, CBX3, CBX5, CBX6, CCDC179, CCDC85C, CCL20,
CCNB2, CCNE2, CCNG1, CCNT1, CCNT2, CCR3, CCT2, CCT8, CD164, CD4, CD55, CD82, CDC16, CDC27, CDC40, CDC42EP3, CDC5L, CDC73, CDCA2, CDCA8, CDIP1, CDK12, CDK19, CDK2AP2, CDK4,
CDK8, CDKN2AIP, CEBPZ, CEMIP2, CENPH, CEP135, CEP192, CEP57, CEP76, CERS2, CERS6, CERT1, CFAP61, CFAP97, CGGBP1, CHAMP1, CHCHD10, CHD1, CHD3, CHD8, CHD9, CHERP, CHKA, CHORDC1, CHST15,
CHST3, CHTF8, CHURC1, CIAO2A, CIITA, CKAP2L, CLIC5, CLOCK, CLPX, CLSPN, CNEP1R1, CNNM2, CNOT1, CNOT4, COL3A1, COMMD10, COPS3, COPS5, COQ10B, COX15, CPEB3, CPEB4, CPSF2, CPSF6, CREB1,
CREB3L2, CREBBP, CRISPLD1, CRK, CRYZL1, CSE1L, CSNK1D, CSNK1G1, CTDSPL2, CTNND1, CUL4B, CYB5B, CYC1, CYP1B1, DAB2IP, DAP3, DAZAP1, DCAF12, DCAF13, DCAF7, DCP2, DDB1, DDX24, DDX42, DDX46,
DEK, DENND1A, DENND1B, DENND6A, DEPDC1, DESI1, DESI2, DFFA, DGKH, DHCR24, DHX33, DHX40, DIMT1, DIP2B, DIS3, DISP3, DLD, DMD, DNAH9, DNAJA2, DNAJC13, DNAJC14, DNAJC27, DNAJC7, DNMBP,
DNMT1, DOK3, DOP1A, DPP4, DR1, DSEL, DUSP10, DUSP14, DUSP22, DYNC2LI1, DYRK1A, DYRK2, E2F2, E2F8, EAF2, EAPP, EBPL, EDEM3, EDRF1, EED, EEF2, EFCAB14, EFTUD2, EHMT1, EIF1AD,
EIF2AK1, EIF2AK2, EIF2S1, EIF3B, EIF3D, EIF4A1, EIF4E2, EIF4G2, EIF4G3, ELAVL1, ELF1, ELF2, ELL2, ELMO2, EMC2, EMG1, ENAH, ENO1, ENSG00000263020, ENTREP1, EPB41L1, EPC2, EPG5, EPHA5, EPM2AIP1,
EPRS1, ERC1, ERCC3, ERMARD, ESRRA, ETFRF1, EVI5, EWSR1, EXOC8, EXOSC1, FADS1, FAM120A, FAM217B, FAM237B, FAM76B, FAM91A1, FARP1, FARP2, FAS, FBN1, FBXL2, FBXO11, FBXO28, FBXO5, FBXW7,
FCHO2, FECH, FEM1B, FIGN, FNBP1, FNBP4, FNDC3A, FNDC3B, FOS, FOXF2, FOXJ3, FOXK2, FOXN2, FOXP2, FRAT2, FRY, FSTL1, FUCA2, FUNDC1, FXR1, G3BP1, G3BP2, GAB1, GADD45A, GADD45B,
GALNT2, GALNT3, GALNT7, GAN, GANAB, GATAD1, GATAD2A, GBP4, GCH1, GCLM, GCN1, GCNT2, GDAP2, GFM2, GID8, GIGYF1, GINS3, GLE1, GMPS, GNA12, GNA13, GNB4, GNE, GNG2, GNL3L,
GOLGA1, GOLIM4, GOLPH3L, GOSR1, GPATCH1, GPATCH8, GPD2, GPER1, GPI, GPS1, GRB10, GREB1, GSK3B, GSR, GTF2A1, GTF2B, GUCY1A1, H2AC14, H2AC17, H2BC21, H3-5, H3C7, H4C3, HACD2, HARS1,
HDAC8, HDIP1, HECTD1, HELLS, HELZ, HERC2, HERPUD1, HGF, HIC1, HIC2, HINT3, HIPK1, HIPK3, HIST1H3B, HIVEP2, HJURP, HLA-DPB1, HM13, HMGA2, HMGCS1, HNF4G, HNRNPA3, HNRNPU, HNRNPUL1, HNRNPUL2,
HOXA11, HSDL2, HSPA4, HSPH1, HUWE1, HYLS1, IDH1, IER5L, IFI35, IFIT5, IFT20, IFT57, IGBP1, IGF1R, IKZF1, IL6, ILF2, INPP5B, INSIG2, INTS12, INTS6, INTU, IP6K2, IPO7, IPO8,
IPO9, IPPK, IQCB1, IQCM, IQGAP1, IRF4, IRS2, ISCU, ITGAV, ITPKB, IVNS1ABP, JADE1, JADE3, JARID2, JPH1, JPT2, JUNB, KANSL1, KAT2B, KAT6A, KCNMA1, KCNN3, KCTD10, KCTD12, KDELR1,
KDM2A, KDM3A, KHSRP, KIAA0232, KIAA1191, KIAA1586, KIF3B, KIFBP, KIN, KLF12, KLF3, KLF5, KLF9, KLHL14, KLHL15, KLHL18, KLHL21, KLHL24, KLHL28, KLHL36, KLHL42, KLHL5, KLHL9, KMT2A, KMT2C,
KMT2D, KPNA1, KPNA2, KPNA5, KPNB1, KSR1, KYNU, LAMP2, LARP4, LARP4B, LAT2, LATS1, LATS2, LCOR, LDLR, LETMD1, LGALS1, LIMD1, LIN7C, LITAF, LMLN, LMNB1, LMNB2, LONRF1, LRP12,
LRPPRC, LRRC59, LRRC8B, LRRC8E, LRRCC1, LRRFIP1, LTA4H, LUZP1, LYN, LYPLA1, LYRM2, LYSMD2, LZTR1, MACIR, MACROH2A1, MAML1, MAML2, MAN1A1, MAP3K2, MAP3K7, MAP4K3, MAP7D2, MAPK1, MAPK6, MAPK8,
MAPKAPK2, MAPRE1, MARK1, MARK2, MARK3, MARS1, MARVELD2, MAST4, MAZ, MBD2, MBD5, MBNL1, MBNL3, MCL1, MCM4, MCMBP, MCPH1, MDM2, MDM4, MEAF6, MED13, MED26, MED29, MEF2D, MEPCE,
METTL16, METTL4, METTL8, MFAP1, MIB1, MIER3, MINDY2, MIR1915HG, MIS12, MKI67, MMD, MNX1, MOB1A, MOB3C, MOB4, MORC2, MRFAP1, MRPL16, MRPL44, MRPS14, MRPS21, MSH6, MSI2, MSL2, MT-ND1,
MT-ND4, MTA1, MTERF3, MTHFD2, MTMR6, MTRR, MTX3, MYCBP, MYD88, MYL12A, MYL6, MYO18B, MYO1D, MYO5A, MYOF, N4BP2L2, NAA15, NAA16, NAA50, NACA, NACC2, NARS1, NAV1, NBN, NCKAP1L,
NCKAP5, NCOA2, NCOA7, NCOR1, NDUFA2, NDUFS1, NENF, NETO2, NF1, NFIA, NFIB, NFKBIA, NFKBIE, NFYB, NGDN, NHLRC3, NKIRAS2, NLRP5, NMD3, NME7, NOL11, NOP9, NOTCH2, NPC1, NPR3,
NR2C2, NR2F1, NR3C1, NR4A1, NRIP1, NSD2, NSMCE4A, NT5DC1, NUBPL, NUCKS1, NUDT19, NUFIP2, NUP188, NUP205, NUP58, NUP62, NUP98, NUSAP1, ODC1, OGFR, OGFRL1, OGT, OLR1, ORMDL3, OTUD4,
OTUD7B, OTULIN, OXR1, PABPC4, PAG1, PAICS, PAIP2, PAK2, PAPSS1, PAQR3, PARP9, PAWR, PBK, PCDH9, PCF11, PCM1, PCMT1, PCNP, PDCD4, PDE3A, PDE7A, PDIK1L, PDPR, PDS5A, PEA15,
PELI1, PEX12, PFKP, PGD, PGM2, PGM2L1, PHF3, PHIP, PHLPP2, PI4KB, PIAS1, PICALM, PIK3C3, PITRM1, PIWIL1, PKIB, PKM, PLS3, PM20D2, PMS1, POLD2, POLDIP2, POLG, POLR1B, POLR2A,
POLR2K, POLR3F, PPHLN1, PPIL4, PPIP5K2, PPP1CB, PPP1CC, PPP1R15B, PPP1R9A, PPP2CA, PPP3R1, PPP4R2, PPP6R3, PPTC7, PRC1, PRDM11, PRDM4, PRDX1, PRICKLE1, PRKAB2, PRKCB, PRKCD, PRLR, PROSER1, PRPF40B,
PRPS1L1, PRPSAP1, PRR14, PRR14L, PRRC2C, PSAT1, PSMA4, PSMC4, PSMD6, PTCH2, PTPN12, PTPN22, PTPRC, PTTG1IP, PUM1, PURA, PURB, PVR, PWWP2A, QKI, QRICH1, QSER1, QSOX2, R3HDM1, RAB10,
RAB1A, RAB21, RAB22A, RAB23, RAB30, RAB5A, RAB5B, RAB9A, RABEP1, RABGAP1, RABGGTA, RAD23B, RAD54L2, RAF1, RAI1, RAMAC, RANBP2, RANBP9, RAPGEF1, RARA, RASGRP1, RASSF8, RBAK, RBIS, RBL1,
RBL2, RBM12, RBM12B, RBM26, RBM27, RBM41, RBM47, RBPJ, RC3H1, RC3H2, RDX, REEP4, REL, RELCH, RERE, RESF1, REXO1, RFC1, RFX5, RFX7, RFXAP, RGS1, RGS2, RICTOR, RIF1,
RILPL2, RIMOC1, RLF, RLIM, RNF11, RNF113A, RNF114, RNF170, RNF19A, RNF214, RNF34, RNGTT, RO60, ROCK1, RORA, RP2, RPA1, RPL13A, RPL27, RPL27A, RPL30, RPL35A, RPL39L, RPL6, RPS14,
RPS19, RPS24, RRAGA, RREB1, RRP12, RSF1, RUNX2, RYBP, S100PBP, SACS, SAMD4A, SAR1B, SCAF8, SCAMP1, SCAMP2, SCFD2, SCN2A, SCRN1, SCYL3, SEC13, SEC16A, SEC23B, SEC24B, SEC31A, SELENOF,
SEPHS2, SEPTIN1, SERBP1, SERP1, SERPINB9, SERPINH1, SERTAD2, SETD2, SETD5, SETD7, SF3B4, SFXN1, SGK1, SGMS1, SGO1, SHLD3, SHOC2, SIAH1, SIAH2, SIK1, SIN3B, SINHCAF, SIRT1, SIX4, SKAP2,
SKIL, SKP1, SKP2, SLAIN2, SLAMF7, SLC11A2, SLC17A5, SLC20A2, SLC25A16, SLC25A37, SLC25A46, SLC30A7, SLC30A9, SLC31A1, SLC35E1, SLC38A1, SLC39A14, SLC41A2, SLC5A6, SLC7A1, SLK, SMAD2, SMAD4, SMAD5, SMAP1,
SMARCA1, SMARCA2, SMARCB1, SMARCC1, SMC3, SMCHD1, SMG1, SMG7, SMG8, SMYD2, SNAP23, SNX11, SNX14, SNX16, SNX2, SNX25, SNX8, SOCS2, SOCS4, SOCS5, SON, SOWAHC, SOX9, SP3, SPATS2,
SPIN4, SPOP, SPRED2, SPTBN1, SQLE, SRCAP, SRP54, SRRM1, SRRM2, SRSF1, SRSF10, SRSF7, SS18, SS18L1, SSBP1, SSR2, SSRP1, SSU72, SSUH2, SSX2IP, STAG2, STAU2, STK38, STMN1, STOML2,
STRN3, STS, SUGT1, SUMO3, SURF4, TAF15, TAF8, TAGLN2, TANC2, TANK, TAOK1, TAP1, TARDBP, TARS1, TASOR2, TAX1BP1, TBC1D14, TBC1D4, TBCK, TBL1XR1, TBL3, TBXA2R, TCEANC, TCERG1, TCF12,
TCF7L2, TCP11L1, TEAD4, TENT4B, TENT5C, TEP1, TFAM, TFAP4, TFG, TFRC, TGDS, TGIF2, THOC7, TIGAR, TKFC, TLE5, TM2D1, TM4SF1, TMCC1, TMED5, TMEM223, TMEM237, TMEM64, TMEM65, TMEM87A,
TMPO, TMTC3, TNFAIP3, TNFAIP8, TNFRSF8, TNNT2, TNPO1, TNPO3, TNRC6A, TNRC6B, TNRC6C, TOB2, TONSL, TOPORS, TPGS2, TPR, TPX2, TRA2A, TRAPPC13, TRIB3, TRIM26, TRIM35, TRIM4, TRIM56, TRIO,
TRIP11, TRNT1, TSC22D4, TSEN34, TSNAX, TTC28, TTC39C, TTI1, TUBD1, TUBGCP2, TUBGCP3, TXLNA, TXNDC12, TYMS, UBAC2, UBAP2, UBAP2L, UBB, UBE2A, UBE2D2, UBE2H, UBE2K, UBE2Q1, UBE2V2, UBE3A,
UBN2, UBR2, UBR4, UCK2, UCP2, UFD1, UGDH, UGT2B28, UPF2, UQCRC2, USP22, USP25, USP3, USP37, USP47, USP5, USP7, USP9X, UTP14A, UTP3, UTP4, UTRN, VANGL1, VAPB, VEZF1,
VKORC1L1, VPS11, VPS39, VPS4B, VPS50, VRK1, VTI1A, WAC, WASHC5, WDR11, WDR12, WDR37, WDR4, WDR43, WDR45B, WDR75, WDR76, WHAMM, WIZ, WNK1, WRAP73, WSB1, WWP1, WWTR1, XPO1,
XPO4, XPR1, XRN2, YARS1, YEATS4, YES1, YIPF4, YIPF5, YKT6, YME1L1, YTHDF1, YTHDF3, YWHAE, YWHAG, YY1, ZBED3, ZBED6, ZBTB1, ZBTB10, ZBTB20, ZBTB38, ZBTB7A, ZC3H12C, ZC3H14, ZC3H18,
ZCCHC17, ZCCHC9, ZDHHC2, ZDHHC21, ZDHHC5, ZEB2, ZFAND3, ZFAND5, ZFC3H1, ZFHX3, ZFP36L1, ZFP91, ZFR, ZHX1, ZHX2, ZHX3, ZKSCAN8, ZMAT3, ZMYND8, ZNF12, ZNF121, ZNF138, ZNF146, ZNF148, ZNF160,
ZNF180, ZNF253, ZNF260, ZNF28, ZNF281, ZNF320, ZNF33B, ZNF37A, ZNF410, ZNF426, ZNF430, ZNF431, ZNF480, ZNF493, ZNF616, ZNF621, ZNF627, ZNF638, ZNF644, ZNF652, ZNF681, ZNF708, ZNF714, ZNF717, ZNF724,
ZNF735, ZNF770, ZNF827, ZNF830, ZNF85, ZNF850, ZNFX1, ZNHIT6, ZYG11B, ZZZ3

Targets supported by PAR-CLIP, qCLASH (2):
- PKN2 (protein kinase N2)
- SMARCAD1 (SNF2 related chromatin remodeling ATPase with DExD box 1)

Targets supported by qCLASH (4):
ARPC3 NOP14 TMED2 PKDCC
